Retinol metabolism
Drosophila melanogaster, FlyEnrichr library KEGG 2019

Set type: genes taking part in a curated pathway

Genes (29):
Ugt35A1, Ugt36E1, Ugt37C2, Ugt49B2, Ugt35B1, Ugt35D1, Ugt37D1, CG9265, Ugt316A1, Ugt49C1, Ugt317A1, Adh, Ugt36F1, Dhrs4, Fdh, Ugt307A1, Ugt37A2, Ugt37C1, CG15629, Ugt301D1, Ugt302K1, Ugt303A1, Ugt37A1, Ugt37A3, Ugt49B1,
Ugt37B1, Ugt36D1, mdy, Ugt36A1
